# Varus deformity of humeral neck

Organism: Homo sapiens
Source: Human Phenotype Ontology gene annotations

Genes with this phenotype in their diseases (1):
- GNPTAB (N-acetylglucosamine-1-phosphate transferase subunits alpha and beta): mucolipidosis type II (OMIM:252500)

Identifier: HP:0006362
Parent terms: is a Abnormal humeral head morphology
